GO0051209 release of sequestered calcium ion into cytosol
Mus musculus, miEAA, miRWalk GO mature

microRNAs (16):
- mmu-miR-124-3p
- mmu-miR-143-3p
- mmu-miR-145a-5p
- mmu-miR-149-5p
- mmu-miR-15a-5p
- mmu-miR-181a-5p
- mmu-miR-19b-3p
- mmu-miR-223-3p
- mmu-miR-24-3p
- mmu-miR-26a-5p
- mmu-miR-29b-3p
- mmu-miR-301b-3p
- mmu-miR-324-3p
- mmu-miR-340-5p
- mmu-miR-362-5p
- mmu-miR-425-5p
